# Spasticity of pharyngeal muscles

Organism: Homo sapiens
Source: Human Phenotype Ontology gene annotations

Genes with this phenotype in their diseases (1):
- ALS2 (alsin Rho guanine nucleotide exchange factor ALS2): amyotrophic lateral sclerosis type 2, juvenile (OMIM:205100); juvenile primary lateral sclerosis (OMIM:606353)

Identifier: HP:0002501
Parent terms: is a Spasticity
